Organism: Homo sapiens
Source: Probes & Drugs

Targets (5):
- AMPC: biochemical pActivity 5.25
- GAA (alpha glucosidase): biochemical pActivity 4.65
- IMPA1 (inositol monophosphatase 1): biochemical pActivity 5.25
- KMT2A (lysine methyltransferase 2A): biochemical pActivity 4.4
- MEN1 (menin 1): biochemical pActivity 4.4

Compound: WAY-384728
